Organism: Homo sapiens
Source: Harmonizome dataset TISSUES Text-mining Tissue Protein Expression Evidence Scores
Set type: tissue
Association: protein-tissue associations from automated text-mining of biomedical literature
Measurement: association by text-mining

Genes (155):
DSTN, FYB1, KPRP, GRHL3, MARCHF2, PDCD7, FLG, EVL, LORICRIN, RBP7, GRID1, ENTREP3, ADI1, IRF6, PCDH18, IVL, ESYT1, FREM1, PEBP4, PCDH17, GRHL1, CERS1, PCDH7, TBP, PCDH9,
MYB, CRYGD, CYP4A22, FRAS1, ABCA12, KRTAP11-1, RNASE7, TGM3, PDYN, PCDH10, ZNF347, PLCH2, FUT9, SNX9, KRT15, SUB1, PXDN, RAB43, MYO5B, KRT1, KRT6A, ERBB2, PTDSS1, LGR4, KRTAP1-3,
KRTAP1-1, INTS11, JAG2, CLDN6, TCHH, GUSB, RAB2A, CYP4A11, CASP14, BGLAP, CRNN, HES1, COCH, GJB3, TGM1, FGD1, IGLV2-14, CSTA, FOXC1, TUB, LTB, DUT, TNFRSF25, CYP26B1, PLS1,
PCDH8, PAF1, OCLN, MYCL, PCDH11Y, IGLV2-8, FOXC2, TARBP2, ZYX, IRAK4, PCDH11X, BCKDHB, KRT4, S100A7, HSPE1, PTH, KRT17, COASY, NPAT, SERPINB8, MS4A2, IL16, LIF, ALPG, ALPL,
AGAP2, ALPP, FDFT1, TGFB3, CSTB, KLK7, B4GALNT2, SHH, LCN2, AP1M2, KRT8, SFN, AP2M1, DNAJB1, TJP2, GJA1, CDH1, CENPV, FOXA1, NECTIN1, KRT10, CAMK2B, SIRPA, TPI1, SARS1,
ABCG1, SFRP1, ALLC, FBXO17, CAV3, CTSA, GJB1, SPG7, LIN9, PARVA, RGS2, HMGCR, PIK3CA, GSTA3, MYD88, TLR2, EDN1, GSTA4, GSTA2, GSTA1, FUS, PIDD1, LRRC4C, IDH1, RDH11,
FLNA, ST8SIA2, PER1, PLEK, HPGDS

Gene set: periderm
A cortical protective layer of many roots and stems that typically consists of phellem, phellogen, and phelloderm. (BRENDA Tissue and Enzyme Source Ontology, BTO_0003377)
